Organism: Homo sapiens
Source: Enrichr library lncHUB lncRNA Co-Expression
Set type: genes whose expression correlates most with the named gene across public RNA-seq samples
Resource: https://amp.pharm.mssm.edu/lnchub/

Genes (100):
GPR173, RNASEH2C, SCD5, PEX39, BEX3, PCDHGA9, ID4, CDKL3, HSD11B1L, ZSCAN1, FBXO44, TCEA2, PCDHGB1, ZNF177, ARL3, PCDHGB6, CHST10, ZNF559-ZNF177, CERS1, CASTOR3P, PCDHGA1, ZNF358, UBE2D4, ACYP2, ATAT1,
SERF1B, PCDHGA7, PCDHGA6, RAB11B, PCDHGA12, SERP2, PRAF2, ZBED11, FAM229B, FEZ1, TLCD5, PCDHGA2, PCDHGB3, NKAIN4, MAPK8IP1, SMARCD3, PCDHGA11, MIR9-1HG, WBP1, SHISA4, HEPACAM, PCDHGB7, ZNF821, GABARAP, RND2,
RAB41, GABARAPL2, TSC22D4, IQCK, PCDHGB5, PSME3IP1, ZNF32, DCLK2, TMEM240, BAALC, THRA, FMC1, APBA2, PURG, PCDHGA3, DEAF1, ZNF853, FKBP8, BRD3OS, PEA15, TMEM42, PCDHGB2, PCDHGA4, CUEDC2, INO80B-WBP1,
ZSCAN18, DNAJC18, PCDHGA10, C11orf68, METRN, RNF208, SCHIP1, SERF1A, PCDHGA5, ATP6V0E2, PCDHGB4, DCAKD, HEPN1, ARIH2OS, PCDHGA8, SPACDR, NICN1, GFAP, PCDHGC5, CSTPP1, MORN4, ZNF843, FAM181B, COA5, PPP2R2B

Set: ZNF426-DT
